Gene list: Intracranial Aneurysm
Species: Homo sapiens
Database: Harmonizome dataset HuGE Navigator Gene-Phenotype Associations
Set type: phenotype
Association: gene-phenotype associations by automated GWAS curation
Measurement: genetic association by text-mining

Genes (79):
- ELN (elastin)
- TGFBR1 (transforming growth factor beta receptor 1)
- TIMP2 (TIMP metallopeptidase inhibitor 2)
- FGF1 (fibroblast growth factor 1)
- JDP2 (Jun dimerization protein 2)
- NOS2 (nitric oxide synthase 2)
- ACE (angiotensin I converting enzyme)
- COL3A1 (collagen type III alpha 1 chain)
- PRDM6 (PR/SET domain 6)
- STARD13 (StAR related lipid transfer domain containing 13)
- MMP12 (matrix metallopeptidase 12)
- TIMP1 (TIMP metallopeptidase inhibitor 1)
- ITGA2 (integrin subunit alpha 2)
- TNF (tumor necrosis factor)
- KLK4 (kallikrein related peptidase 4)
- TNFRSF13B (TNF receptor superfamily member 13B)
- ACE2 (angiotensin converting enzyme 2)
- TGFBR3 (transforming growth factor beta receptor 3)
- KLK1 (kallikrein 1)
- FBN2 (fibrillin 2)
- LOXL4 (lysyl oxidase like 4)
- MMP2 (matrix metallopeptidase 2)
- APOE (apolipoprotein E)
- MTHFR (methylenetetrahydrofolate reductase)
- HSPG2 (heparan sulfate proteoglycan 2)
- ACVRL1 (activin A receptor like type 1)
- CDKN2B-AS1 (CDKN2B and CDKN2A antisense cis and trans regulatory RNA 1)
- LTBP4 (latent transforming growth factor beta binding protein 4)
- GP1BA (glycoprotein Ib platelet subunit alpha)
- KLK8 (kallikrein related peptidase 8)
- EDNRA (endothelin receptor type A)
- F5 (coagulation factor V)
- TCN2 (transcobalamin 2)
- VCAN (versican)
- LOXL1 (lysyl oxidase like 1)
- LPA (lipoprotein(a))
- IQSEC1 (IQ motif and Sec7 domain ArfGEF 1)
- TGFBR2 (transforming growth factor beta receptor 2)
- MMP9 (matrix metallopeptidase 9)
- LOXL2 (lysyl oxidase like 2)
- NQO1 (NAD(P)H quinone dehydrogenase 1)
- MTR (5-methyltetrahydrofolate-homocysteine methyltransferase)
- ENG (endoglin)
- HPN (hepsin)
- ACVR1 (activin A receptor type 1)
- HMOX1 (heme oxygenase 1)
- LIMK1 (LIM domain kinase 1)
- NFKB1 (nuclear factor kappa B subunit 1)
- MIR34B (microRNA 34b)
- TIMP3 (TIMP metallopeptidase inhibitor 3)
- SERPINA3 (serpin family A member 3)
- TGFB1 (transforming growth factor beta 1)
- IL6 (interleukin 6)
- STUB1 (STIP1 homology and U-box containing protein 1)
- DHFR (dihydrofolate reductase)
- LOX (lysyl oxidase)
- APOA1 (apolipoprotein A1)
- MIR34C (microRNA 34c)
- F13A1 (coagulation factor XIII A chain)
- TP53 (tumor protein p53)
- CBS (cystathionine beta-synthase)
- COL1A2 (collagen type I alpha 2 chain)
- SOX17 (SRY-box transcription factor 17)
- VEGFA (vascular endothelial growth factor A)
- AGMO (alkylglycerol monooxygenase)
- CDKN2A (cyclin dependent kinase inhibitor 2A)
- IL12A (interleukin 12A)
- NOS3 (nitric oxide synthase 3)
- HDAC9 (histone deacetylase 9)
- IL12B (interleukin 12B)
- SERPINE1 (serpin family E member 1)
- RFC1 (replication factor C subunit 1)
- VHL (von Hippel-Lindau tumor suppressor)
- COL4A1 (collagen type IV alpha 1 chain)
- CDKN2B (cyclin dependent kinase inhibitor 2B)
- LOXL3 (lysyl oxidase like 3)
- GSTO1 (glutathione S-transferase omega 1)
- ARHGEF11 (Rho guanine nucleotide exchange factor 11)
- ITGB3 (integrin subunit beta 3)
